Organism: Homo sapiens
Source: Harmonizome dataset GeneSigDB Published Gene Signatures
Set type: PubMedID
Association: gene-PubMedID associations by PubMedID of publication reporting gene signature
Measurement: association by data aggregation

Genes (39):
TRNT1, CRNKL1, ANXA6, BPIFA1, RALGDS, JUNB, RRAD, S100A8, MAT2A, S100A9, NABP1, FBXL9P, EDF1, HSF1, NAA38, RORB, SCGB1A1, LOC101928761, TMCO5A, SNRPA1, PTBP1, RBMS1, CREB3, NME1, STK35,
SPRR1A, KBTBD11, SLPI, CTSL, TNFRSF18, SAA3P, RBM6, GCH1, ADAR, PLBD1, PDPN, IL4R, ODC1, SRM

Set: 12640676-Table3
Study: PMID:12640676
Link: http://genesigdb.org/genesigdb/signaturedetail.jsp?signatureId=12640676-Table3
